# nucleotide sugar metabolic pathway

Organism: Rattus norvegicus
Source: Rat Genome Database Pathway Ontology annotations
Evidence codes: IEA electronic annotation; ISO sequence orthology

Those metabolic reactions involved in the synthesis, utilization and/or degradation of nucleotide sugars. Nucleotide sugars are glycosyl donors usually classified depending on the type of the nucleoside forming them. Several are used in animals and many others can be found in plants and bacteria.

Genes annotated directly: IEA from KEGG (39):
- Amdhd2 (amidohydrolase domain containing 2)
- Chi3l1 (chitinase 3 like 1)
- Chia (chitinase, acidic)
- Chit1 (chitinase 1)
- Cmah (cytidine monophospho-N-acetylneuraminic acid hydroxylase)
- Cmas (cytidine monophosphate N-acetylneuraminic acid synthetase)
- Cyb5r1 (cytochrome b5 reductase 1)
- Cyb5r2 (cytochrome b5 reductase 2)
- Cyb5r3 (cytochrome b5 reductase 3)
- Fcsk (fucose kinase)
- Fpgt (fucose-1-phosphate guanylyltransferase)
- Galk2 (galactokinase 2)
- Gfpt1 (glutamine fructose-6-phosphate transaminase 1)
- Gfpt2 (glutamine-fructose-6-phosphate transaminase 2)
- Gfus (GDP-L-fucose synthase)
- Gmds (GDP-mannose 4, 6-dehydratase)
- Gmppa (GDP-mannose pyrophosphorylase A)
- Gmppb (GDP-mannose pyrophosphorylase B)
- Gne (glucosamine (UDP-N-acetyl)-2-epimerase/N-acetylmannosamine kinase)
- Gnpda1 (glucosamine-6-phosphate deaminase 1)
- Gnpda2 (glucosamine-6-phosphate deaminase 2)
- Gnpnat1 (glucosamine-phosphate N-acetyltransferase 1)
- Gpi (glucose-6-phosphate isomerase)
- Hexa (hexosaminidase subunit alpha)
- Hexb (hexosaminidase subunit beta)
- Hk1 (hexokinase 1)
- Hk2 (hexokinase 2)
- Hk3 (hexokinase 3)
- Mpi (mannose phosphate isomerase)
- Nagk (N-acetylglucosamine kinase)
- Nanp (N-acetylneuraminic acid phosphatase)
- Nans (N-acetylneuraminate synthase)
- Npl (N-acetylneuraminate pyruvate lyase)
- Pgm3 (phosphoglucomutase 3)
- Pmm1 (phosphomannomutase 1)
- Pmm2 (phosphomannomutase 2)
- Renbp (renin binding protein)
- Uap1 (UDP-N-acetylglucosamine pyrophosphorylase 1)
- Uap1l1 (UDP-N-acetylglucosamine pyrophosphorylase 1 like 1)

Genes annotated directly: IEA from KEGG; ISO from SMPDB (8):
- Gale (UDP-galactose-4-epimerase)
- Galk1 (galactokinase 1)
- Galt (galactose-1-phosphate uridylyltransferase)
- Gck (glucokinase)
- Pgm1 (phosphoglucomutase 1)
- Ugdh (UDP-glucose 6-dehydrogenase)
- Ugp2 (UDP-glucose pyrophosphorylase 2)
- Uxs1 (UDP-glucuronate decarboxylase 1)

Identifier: PW:0000055
Parent terms: is a carbohydrate metabolic pathway
